# Abnormal Optokinetic Reflex MP:0009619

Organism: Mus musculus
Source: Enrichr library MGI Mammalian Phenotype Level 4 2024
Set type: genes associated with a phenotype
Resource: http://www.informatics.jax.org/

Genes (9):
- Ahr (aryl-hydrocarbon receptor)
- Cadps2 (Ca2+-dependent activator protein for secretion 2)
- Ercc1 (excision repair cross-complementing rodent repair deficiency, complementation group 1)
- Frmd7 (FERM domain containing 7)
- Fzd4 (frizzled class receptor 4)
- Grid2 (glutamate receptor, ionotropic, delta 2)
- Nrl (neural retina leucine zipper gene)
- Lrit1 (leucine-rich repeat, immunoglobulin-like and transmembrane domains 1)
- Prdm13 (PR domain containing 13)
